Organism: Rattus norvegicus
Source: Rat Genome Database disease ontology annotations
Evidence codes: ISO sequence orthology

Genes annotated directly (2):
- Mitf (melanocyte inducing transcription factor): ISO from CTD PMID:9158138
- Sox10 (SRY-box transcription factor 10): ISO from CTD; ISO from OMIM; ISO PMID:21965087; 1 more

Disease: Waardenburg syndrome type 2E
A Waardenburg syndrome characterized by pigmentary abnormalities of the hair, skin, and eyes, congenital sensorineural hearing loss, and absence of lateral displacement of the inner canthus of each eye that has material basis in heterozygous mutations in the SOX10 gene on chromosome 22q13.
Identifier: DOID:0110956
Synonyms: hypogonadotropic hypogonadism with anosmia and deafness, with or without hypopigmentation; Waardenburg Syndrome Type 2E, With Neurologic Involvement; Waardenburg syndrome type 2E, with or without neurologic involvement; Waardenburg Syndrome Type 2E, Without Neurologic Involvement; Waardenburg syndrome type IIE; WS2E
Parent terms: is a Waardenburg Syndrome Type 2
